GO term: protein C-terminal S-isoprenylcysteine carboxyl O-methyltransferase activity
Species: Xenopus laevis
Database: Gene Ontology annotations
Description: Catalysis of the reaction: S-adenosyl-L-methionine + protein C-terminal S-farnesyl-L-cysteine = S-adenosyl-L-homocysteine + protein C-terminal S-farnesyl-L-cysteine methyl ester.
Identifier: GO:0004671
Synonyms: protein-S-isoprenylcysteine O-methyltransferase activity
Parent terms: is a protein C-terminal carboxyl O-methyltransferase activity; is a S-adenosylmethionine-dependent methyltransferase activity
Aspect: molecular function
Evidence codes: IEA electronic annotation

Genes annotated directly (2):
- icmt.L (isoprenylcysteine carboxyl methyltransferase L homeolog): enables, IEA
- icmt.S (isoprenylcysteine carboxyl methyltransferase S homeolog): enables, IEA
